# WP127 IL 5 signaling pathway

Organism: Homo sapiens
Source: miEAA, miRWalk Pathways mature

microRNAs (118):
hsa-miR-769-5p hsa-miR-200c-3p hsa-miR-221-3p hsa-miR-124-3p hsa-miR-218-5p hsa-let-7c hsa-miR-143-3p hsa-miR-16-5p hsa-miR-489-3p hsa-let-7f-5p hsa-miR-133a-3p hsa-miR-497-5p hsa-miR-17-5p hsa-miR-34a-5p hsa-miR-93-3p hsa-miR-101-3p hsa-let-7g-5p hsa-miR-375-3p hsa-miR-766-3p hsa-miR-1296-5p hsa-miR-192-5p hsa-miR-18a-3p hsa-miR-24-3p hsa-miR-346 hsa-miR-335-5p
hsa-miR-92b-3p hsa-miR-1260b hsa-miR-433-3p hsa-miR-484 hsa-let-7d-5p hsa-miR-652-3p hsa-miR-103a-3p hsa-miR-320b hsa-miR-222-3p hsa-miR-92a-3p hsa-miR-21-5p hsa-miR-199a-3p hsa-miR-337-3p hsa-miR-200b-3p hsa-miR-195-5p hsa-miR-424-5p hsa-miR-193b-3p hsa-miR-9-5p hsa-miR-324-3p hsa-miR-181c-5p hsa-miR-132-3p hsa-miR-877-5p hsa-miR-26b-5p hsa-miR-34c-5p hsa-miR-1229-3p
hsa-miR-342-3p hsa-miR-96-5p hsa-miR-302a-3p hsa-miR-93-5p hsa-miR-125b-5p hsa-miR-139-5p hsa-miR-204-5p hsa-miR-302d-3p hsa-miR-181a-5p hsa-miR-29c-3p hsa-miR-155-5p hsa-miR-622 hsa-miR-99a-5p hsa-miR-423-5p hsa-miR-145-5p hsa-miR-7-5p hsa-miR-296-3p hsa-miR-149-5p hsa-miR-26a-5p hsa-miR-744-5p hsa-miR-15b-5p hsa-miR-185-5p hsa-miR-331-3p hsa-miR-20b-5p hsa-miR-186-5p
hsa-miR-615-3p hsa-let-7e-5p hsa-miR-215-5p hsa-miR-20a-5p hsa-miR-34b-5p hsa-miR-320a-3p hsa-miR-128-3p hsa-miR-376a-3p hsa-miR-217-5p hsa-miR-429 hsa-miR-182-3p hsa-miR-30a-5p hsa-miR-449c-5p hsa-miR-28-5p hsa-miR-141-3p hsa-miR-98-5p hsa-let-7b-5p hsa-miR-425-5p hsa-miR-135a-5p hsa-miR-99b-3p hsa-miR-29b-3p hsa-let-7c-5p hsa-miR-451a hsa-miR-200a-3p hsa-miR-100-5p
hsa-miR-378a-3p hsa-miR-34b-3p hsa-miR-30b-5p hsa-miR-130b-5p hsa-miR-183-5p hsa-miR-149-3p hsa-miR-23b-3p hsa-miR-302b-3p hsa-miR-126-3p hsa-miR-877-3p hsa-miR-302c-3p hsa-miR-30c-5p hsa-miR-29a-3p hsa-miR-23a-3p hsa-miR-182-5p hsa-miR-15a-5p hsa-let-7a-5p hsa-miR-197-3p
